GO term: negative regulation of cardiac myofibril assembly
Species: Mus musculus
Database: Gene Ontology annotations
Description: Any process that stops, prevents or reduces the frequency, rate or extent of cardiac myofibril assembly.
Identifier: GO:1905305
Synonyms: down regulation of cardiac myofibril assembly; down regulation of cardiac myofibril development; down regulation of cardiac myofibril morphogenesis; down-regulation of cardiac myofibril assembly; down-regulation of cardiac myofibril development; down-regulation of cardiac myofibril morphogenesis
Parent terms: is a negative regulation of cytoskeleton organization; is a negative regulation of organelle assembly; is a negative regulation of supramolecular fiber organization; is a regulation of cardiac myofibril assembly; is a negative regulation of cardiac muscle cell differentiation
Regulates: negatively regulates cardiac myofibril assembly
Aspect: biological process
Evidence codes: IMP mutant phenotype

Genes annotated directly (1):
- Smad4 (SMAD family member 4): involved in, IMP PMID:16151019
